Organism: Homo sapiens
Source: GeneSigDB
Tissue: Colon
Study organism: Human
Platform: Custom cDNA Array
Source paper: PMID 18691415, Table5d1

Genes (82):
- ELK1 (ETS transcription factor ELK1)
- ATG101 (autophagy related 101)
- ZC3H12A (zinc finger CCCH-type containing 12A)
- RASSF7 (Ras association domain family member 7)
- ZNF703 (zinc finger protein 703)
- SUSD4 (sushi domain containing 4)
- ADAMTS14 (ADAM metallopeptidase with thrombospondin type 1 motif 14)
- ABCC6 (ATP binding cassette subfamily C member 6)
- SLC29A2 (solute carrier family 29 member 2)
- LTBP4 (latent transforming growth factor beta binding protein 4)
- SLC35G5 (solute carrier family 35 member G5)
- TPCN1 (two pore segment channel 1)
- SUPT3H (SPT3 homolog, SAGA and STAGA complex component)
- KCNH2 (potassium voltage-gated channel subfamily H member 2)
- KLK11 (kallikrein related peptidase 11)
- MARK4 (microtubule affinity regulating kinase 4)
- CHD6 (chromodomain helicase DNA binding protein 6)
- CRELD2 (CRELD disulfide isomerase 2)
- KCNG2 (potassium voltage-gated channel modifier subfamily G member 2)
- CNOT1 (CCR4-NOT transcription complex subunit 1)
- IQSEC3 (IQ motif and Sec7 domain ArfGEF 3)
- RPS23 (ribosomal protein S23)
- FAM3A (FAM3 metabolism regulating signaling molecule A)
- HLA-E (major histocompatibility complex, class I, E)
- BMP10 (bone morphogenetic protein 10)
- SFRP1 (secreted frizzled related protein 1)
- SLC32A1 (solute carrier family 32 member 1)
- SGCA (sarcoglycan alpha)
- MSI2 (musashi RNA binding protein 2)
- IGSF9B (immunoglobulin superfamily member 9B)
- TMEM54 (transmembrane protein 54)
- SLAMF1 (signaling lymphocytic activation molecule family member 1)
- SPRY4 (sprouty RTK signaling antagonist 4)
- PCMTD2 (protein-L-isoaspartate (D-aspartate) O-methyltransferase domain containing 2)
- APOBEC2 (apolipoprotein B mRNA editing enzyme catalytic subunit 2)
- SERF2 (small EDRK-rich factor 2)
- OAZ3 (ornithine decarboxylase antizyme 3)
- PRSS27 (serine protease 27)
- SCO1 (synthesis of cytochrome C oxidase 1)
- ARHGEF11 (Rho guanine nucleotide exchange factor 11)
- SP2 (Sp2 transcription factor)
- TBC1D13 (TBC1 domain family member 13)
- C12orf43 (chromosome 12 open reading frame 43)
- KMT5C (lysine methyltransferase 5C)
- TMEM35A (transmembrane protein 35A)
- POLR1E (RNA polymerase I subunit E)
- ISG20L2 (interferon stimulated exonuclease gene 20 like 2)
- OTP (orthopedia homeobox)
- TSC22D2 (TSC22 domain family member 2)
- PHLDB1 (pleckstrin homology like domain family B member 1)
- CYSTM1 (cysteine rich transmembrane module containing 1)
- OTOF (otoferlin)
- CDC42EP4 (CDC42 effector protein 4)
- ARID1A (AT-rich interaction domain 1A)
- BCAS3 (BCAS3 microtubule associated cell migration factor)
- ZNF160 (zinc finger protein 160)
- TMEM161A (transmembrane protein 161A)
- RNF135 (ring finger protein 135)
- SIX1 (SIX homeobox 1)
- FLYWCH1 (FLYWCH-type zinc finger 1)
- KIF2C (kinesin family member 2C)
- TAOK2 (TAO kinase 2)
- FAM124B (family with sequence similarity 124 member B)
- EPN3 (epsin 3)
- TFE3 (transcription factor binding to IGHM enhancer 3)
- FGF21 (fibroblast growth factor 21)
- SGK2 (serum/glucocorticoid regulated kinase 2)
- TCP10L (t-complex 10 like)
- ADM2 (adrenomedullin 2)
- ITFG2 (integrin alpha FG-GAP repeat containing 2)
- ATP5MG (ATP synthase membrane subunit g)
- WNT10A (Wnt family member 10A)
- ID1 (inhibitor of DNA binding 1)
- UBA52 (ubiquitin A-52 residue ribosomal protein fusion product 1)
- RNASEH2A (ribonuclease H2 subunit A)
- ZNF592 (zinc finger protein 592)
- DUS3L (dihydrouridine synthase 3 like)
- SNRPB (small nuclear ribonucleoprotein polypeptides B and B1)
- PPP1R15A (protein phosphatase 1 regulatory subunit 15A)
- INCENP (inner centromere protein)
- CRB1 (crumbs cell polarity complex component 1)
- MRPL53 (mitochondrial ribosomal protein L53)

Signature: Colon_Solmi08_94genes_GbTreatment
Table 5d. Significantly up-regulated Gb treatment Genes were selected with p-values < 0.05 and a fold change above 2 (Up-regulated) or below «(Down-regulated) in both cell lines. E = Epidermal growth factor 10 nmol/L; Cx10 = cetuximab 10 nmol/L; Gb = gefitinib 1?mol/L.
